Organism: Mus musculus
Source: MSigDB 2026.2.Mm, GO biological process

Members (22):
4930438A08Rik, Ywhag, Tnfrsf14, Cd24a, Il4i1, Ufl1, Cd274, Fbxo38, Mr1, Ahr, Mapk3, Lao1, Btla, Hmgb1, Klhl22, Usp5, Slc22a13, Hspd1, Lag3, Muc4, Pdcd1, Prkaa1

Gene set: GOBP_T_CELL_MEDIATED_IMMUNE_RESPONSE_TO_TUMOR_CELL
T cell mediated immune response to tumor cell
Exact source: GO:0002424
